# positive regulation of cell adhesion

Organism: Gallus gallus
Source: Gene Ontology annotations
Aspect: biological process
Evidence codes: IBA biological aspect of ancestor; IEA electronic annotation; ISS sequence or structural similarity

Any process that activates or increases the frequency, rate or extent of cell adhesion.

Genes annotated directly (5):
- EPB41L4B (erythrocyte membrane protein band 4.1 like 4B): involved in, IBA; IEA
- EPB41L5 (erythrocyte membrane protein band 4.1 like 5): involved in, IBA
- FRMD5 (FERM domain containing 5): involved in, IBA; IEA
- PTPRJ (protein tyrosine phosphatase, receptor type J): involved in, ISS
- TNFRSF18 (TNF receptor superfamily member 18): involved in, IBA

Genes annotated directly: involved in, IEA (22):
CHRD, DSG2, ERBB2, EPHA4, TEK, PRKCA, ABL1, HYAL1, PKP1, ATM, C1QBP, P4HB, IL12B, FUT7, ITGAV, BAG4, PKP3, TGM2, IL12A, DUSP26, SFN, ADGRG1

Further genes annotated to more specific terms (156):
IL2RA, DMA, PTK2B, CHST2, FADD, MHCY2B1, TRAF6, RIN2, CCDC80, NFKBIZ, TNFSF11, DOCK5, A0A8V1AFM6, PIEZO1, BCL6, CDK6, PLEKHA2, SHH, BRD2, ADAM19, IGF2, A0A8V0X9R3, SOX12, JAK2, IL6ST,
IGF1, PODXL, VEGFA, UNC13D, PRKCQ, CIB1, NR4A3, CTNNB1, SDC3, MYOC, BLB2, RET, MMRN1, CRK, CD3E, RARA, COL16A1, AMBRA1, RELL2, ITGB1BP1, TFRC, HSPH1, AGR2, STK4, GCNT1,
CD81, FGB, PTPRC, CD36, PCK1, PTPN22, IGFBP2, FGL1B, MHCY2B2, EP300, TGFB2, DMD, SYK, CD5, RAG1, CD47, PPP1R36, FERMT2, CALR, RUNX3, A0A8V0XY91, CD28, FGG, LOC101748987, HSPD1,
OLFM4, OPA1, CAV1, FBXO38, A0A8V0YNK0, DMB1, IHH, HHLA2, RASGRP1, CARD11, PPM1F, HAS2, NEDD9, RREB1, ADAM9, THY1, PCASP1, PDPN, TRIOBP, JAK1, A0A8V0XX09, IL15, TYK2, DOCK8, LOC107050724,
MAGI1, ZBTB7B, FBLN2, PTK2, ANXA1, UTRN, FN1, ILK, FGA, CASS4, ICOS, YWHAG, CARMIL1, KDR, PTPN23, ECM2, GLI3, MHCY2B7, FERMT1, EMILIN2, DUSP10, CDC42, LIF, TESK1, NFAT5,
ZMIZ1, ANKRD28, DENND6A, DMB2, FUT4, MEGF10, PIK3R6, VIT, CD276, KLHL22, P23068, RAC1, LCK, EPHA1, GATA3, SKAP1, ST3GAL4, APOA1, NRP1, PRKCZ, BMP7, RASAL3, PTPRU, NCK1, ETS1,
NCKAP1L, BLB1, B2M, CRKL, RHOH, JUP

Identifier: GO:0045785
Synonyms: up regulation of cell adhesion; up-regulation of cell adhesion; upregulation of cell adhesion
Parent terms: is a regulation of cell adhesion; is a positive regulation of cellular process
Regulates: positively regulates cell adhesion
Child terms with annotated genes: positive regulation of cell-substrate adhesion (56); positive regulation of cell-cell adhesion (110); positive regulation of cell adhesion mediated by integrin (13)
